Structure: hindlimb digit 2 phalanx pre-cartilage condensation
Species: Mus musculus
Database: Alliance of Genome Resources curated wild-type expression
Identifier: EMAPA:17728
Parent terms: is a hindlimb phalanx pre-cartilage condensation; part of hindlimb digit 2 mesenchyme
Aspect: anatomical structure

Genes expressed here (3):
- Gli1 (GLI-Kruppel family member GLI1): (TS21, RNA in situ) PMID:9152005; (TS21, RNA in situ) PMID:11118883
- Rara (retinoic acid receptor, alpha): (TS21, RNA in situ) PMID:10842077
- Sox9 (SRY (sex determining region Y)-box 9): (TS21, RNA in situ) PMID:20034107
